Organism: Drosophila melanogaster
Source: FlyBase phenotype annotations (phenotypic class, or the anatomical structure affected)

Genes whose perturbation gives this phenotype (11):
- Pvr (PDGF- and VEGF-receptor related): Pvr<c02195> PMID:20708591
- pnt (pointed): pnt<Δ88> PMID:9637680
- vkg (viking): vkg<k00236> PMID:20708591
- Ubx (Ultrabithorax): Ubx<9.22> PMID:20708591
- S (Star): S<IIN> PMID:9637680
- Pvf1 (PDGF- and VEGF-related factor 1): Pvf1<G0146> PMID:20708591
- spi (spitz): spi<2> PMID:9637680
- Egfr (Epidermal growth factor receptor): Egfr<f2> PMID:9637680
- rols (rolling pebbles): rols<EP3330> PMID:16169193; rols<5a> PMID:16169193; rols<XX117> PMID:16169193
- svp (seven up): svp<1> PMID:9637680
- rho (rhomboid): rho<7M43> PMID:9637680

Phenotype: embryonic anterior Malpighian tubule
Anterior Malpighian tubule of the embryo.
Identifier: FBbt:00005636
Parent terms: is a embryonic Malpighian tubule; is a anterior Malpighian tubule; is a posterior ectoderm derivative
